Pathway: Photosynthesis
Species: Mus musculus
Database: SMPDB, Enrichment Map gene sets
Identifier: SMP0012089
Note: members projected from human orthologs

Genes (3):
- Rpe (ribulose-5-phosphate-3-epimerase)
- Rpia (ribose 5-phosphate isomerase A)
- Tpi1 (triosephosphate isomerase 1)
